microRNA set: SLC22A5
Species: Homo sapiens
Database: miEAA, NPInter mature

microRNAs (31):
hsa-miR-1251-5p, hsa-miR-1297, hsa-miR-130a-3p, hsa-miR-136-3p, hsa-miR-2110, hsa-miR-2355-5p, hsa-miR-23a-3p, hsa-miR-23b-3p, hsa-miR-26a-2-3p, hsa-miR-26b-3p, hsa-miR-3065-3p, hsa-miR-3166, hsa-miR-3179, hsa-miR-365a-3p, hsa-miR-374b-3p, hsa-miR-491-3p, hsa-miR-493-3p, hsa-miR-495-3p, hsa-miR-519a-3p, hsa-miR-519b-3p, hsa-miR-519c-3p, hsa-miR-548u, hsa-miR-608, hsa-miR-630, hsa-miR-641,
hsa-miR-665, hsa-miR-7-1-3p, hsa-miR-7-2-3p, hsa-miR-708-3p, hsa-miR-759, hsa-miR-92a-2-5p
